microRNA set: CPLX1
Species: Homo sapiens
Database: miEAA, miRTarBase mature

microRNAs (15):
- hsa-miR-4763-3p
- hsa-miR-6499-5p
- hsa-miR-4467
- hsa-miR-6132
- hsa-miR-4767
- hsa-miR-1207-5p
- hsa-miR-6836-5p
- hsa-miR-6721-5p
- hsa-miR-7112-5p
- hsa-miR-3178
- hsa-miR-8072
- hsa-miR-2277-5p
- hsa-miR-6749-5p
- hsa-miR-3141
- hsa-miR-3960
